Organism: Homo sapiens
Source: miEAA, miRWalk Pathways mature

microRNAs (73):
- hsa-miR-34a-5p
- hsa-miR-940
- hsa-miR-192-5p
- hsa-miR-130b-5p
- hsa-miR-128-3p
- hsa-miR-423-5p
- hsa-miR-99a-5p
- hsa-miR-877-3p
- hsa-let-7e-5p
- hsa-miR-22-3p
- hsa-let-7a-5p
- hsa-miR-1260b
- hsa-miR-17-3p
- hsa-miR-615-3p
- hsa-miR-744-5p
- hsa-miR-324-3p
- hsa-miR-877-5p
- hsa-miR-7-5p
- hsa-miR-149-5p
- hsa-miR-935
- hsa-miR-107
- hsa-miR-92a-3p
- hsa-miR-155-5p
- hsa-miR-320b
- hsa-miR-122-5p
- hsa-miR-185-5p
- hsa-miR-497-5p
- hsa-miR-324-5p
- hsa-miR-125a-3p
- hsa-miR-652-3p
- hsa-miR-937-3p
- hsa-miR-183-5p
- hsa-miR-328-3p
- hsa-miR-7-1-3p
- hsa-miR-335-5p
- hsa-miR-455-3p
- hsa-miR-186-5p
- hsa-miR-93-3p
- hsa-miR-769-5p
- hsa-miR-24-3p
- hsa-miR-27a-3p
- hsa-miR-151a-3p
- hsa-miR-296-3p
- hsa-miR-23b-5p
- hsa-miR-196a-5p
- hsa-miR-762
- hsa-miR-100-5p
- hsa-miR-1226-3p
- hsa-miR-26a-5p
- hsa-miR-30a-5p
- hsa-miR-92b-3p
- hsa-miR-941
- hsa-miR-484
- hsa-miR-17-5p
- hsa-miR-342-3p
- hsa-let-7f-5p
- hsa-miR-346
- hsa-miR-30d-5p
- hsa-miR-29a-3p
- hsa-miR-215-5p
- hsa-let-7b-5p
- hsa-miR-124-3p
- hsa-miR-20a-5p
- hsa-miR-9-5p
- hsa-miR-26b-5p
- hsa-miR-196b-5p
- hsa-miR-16-5p
- hsa-miR-1-3p
- hsa-miR-15a-5p
- hsa-miR-320a-3p
- hsa-miR-193b-3p
- hsa-miR-25-3p
- hsa-miR-99b-5p

microRNA set: hsa00330 Arginine and proline metabolism
